GO term: protein C inhibitor-TMPRSS7 complex
Species: Bos taurus
Database: Gene Ontology annotations
Description: A heterodimeric protein complex that contains protein C inhibitor (SERPINA5) and transmembrane protease serine 7 (TMPRSS7); formation of the complex inhibits the serine protease activity of transmembrane protease serine 7.
Identifier: GO:0036024
Synonyms: PCI-TMPRSS7 complex; plasma serine protease inhibitor-TMPRSS7 complex; protein C inhibitor-matriptase-3 complex; protein C inhibitor-transmembrane protease serine 7 complex; serpin A5-TMPRSS7 complex; SERPINA5-TMPRSS7 complex
Parent terms: is a serine protease inhibitor complex
Aspect: cellular component
Evidence codes: ISS sequence or structural similarity

Genes annotated directly (1):
- SERPINA5 (serpin family A member 5): part of, ISS
